Disease: gastric cardia adenocarcinoma
Species: Xenopus tropicalis
Database: Alliance of Genome Resources disease annotations
Identifier: DOID:6271
Synonyms: adenocarcinoma of cardia of stomach; adenocarcinoma of gastric cardia
Parent terms: is a gastric adenocarcinoma; is a gastric cardia carcinoma
Evidence codes: IEA electronic annotation

Associated genes (2):
- alb (albumin): marker via orthology, IEA based on ALB (Hsa)
- xrcc1 (X-ray repair complementing defective repair in Chinese hamster cells 1): implicated via orthology, IEA based on XRCC1 (Hsa)
